# cardiolipin binding

Organism: Drosophila melanogaster
Source: Gene Ontology annotations
Aspect: molecular function
Evidence codes: ISS sequence or structural similarity

Binding to cardiolipin.

Genes annotated directly (1):
- Opa1 (Optic atrophy 1): enables, ISS

Identifier: GO:1901612
Parent terms: is a phosphatidylglycerol binding
